# abnormal inferior colliculus morphology

Organism: Mus musculus
Source: Mouse Genome Informatics, Mammalian Phenotype annotations of single-gene genotypes

any structural anomaly of the paired inferior eminence of the mesencephalic tectum that is involved in preliminary visual processing, and control of eye movements

Genes whose perturbation gives this phenotype (8):
- Fkrp (fukutin related protein): Fkrp<tm1Scbr>/? PMID:26306834
- Gbx2 (gastrulation brain homeobox 2): Gbx2<tm1.1Mrt>/Gbx2<tm1.1Mrt> PMID:9247335
- Wnt1 (WNT family member 1): Wnt1<sw>/Wnt1<sw>
- Otx2 (orthodenticle homeobox 2): Otx2<tm1Sia>/Otx2<+> PMID:7590242
- Pomgnt1 (protein O-linked mannose beta 1,2-N-acetylglucosaminyltransferase): Pomgnt1<tm1.1Cfg>/Pomgnt1<tm1.1Cfg> PMID:26306834
- Gli3 (GLI-Kruppel family member GLI3): Gli3<Xt>/Gli3<Xt> PMID:18480159; Gli3<tm1.1Alj>/Gli3<tm1.1Alj> PMID:18480159; Gli3<tm1.1Alj>/Gli3<Xt> PMID:18480159
- Tal2 (T cell acute lymphocytic leukemia 2): Tal2<tm1Thr>/Tal2<tm1Thr> PMID:11071772
- Unc5c (unc-5 netrin receptor C): Unc5c<rcm>/Unc5c<rcm> PMID:9126743; Unc5c<rcmTg(Ucp)1.23Kz>/Unc5c<rcmTg(Ucp)1.23Kz> PMID:9126743

Further genes annotated to more specific terms (13):
- En1 (engrailed 1)
- En2 (engrailed 2)
- Fgf17 (fibroblast growth factor 17)
- Fgf8 (fibroblast growth factor 8)
- Fgfr1 (fibroblast growth factor receptor 1)
- Foxb1 (forkhead box B1)
- Kat6b (K(lysine) acetyltransferase 6B)
- Lrp6 (low density lipoprotein receptor-related protein 6)
- Mid1 (midline 1)
- Otx1 (orthodenticle homeobox 1)
- Pax5 (paired box 5)
- Suz12 (SUZ12 polycomb repressive complex 2 subunit)
- Tfap2d (transcription factor AP-2, delta)

Identifier: MP:0000776
Synonyms: abnormal corpora quadrigeminum posterius morphology; abnormal inferior nasal colliculus morphology; abnormal posterior quadrigeminal body morphology
Parent terms: is a abnormal corpora quadrigemina morphology
Child terms with annotated genes: increased inferior colliculus size (4); decreased inferior colliculus size (9); absent inferior colliculus (4)
